Organism: Mus musculus
Source: singleCellBase
Tissue: Placentas

Markers, PMID 33141023 (2):
- Bank1 (B cell scaffold protein with ankyrin repeats 1)
- Btla (B and T lymphocyte associated)

Cell type: B cells, Placentas
Papers: Single nuclei RNA-seq of Mouse placental labyrinth development
